Organism: Arabidopsis thaliana
Source: Plant Cistrome DAP-seq (O'Malley et al. 2016) (part 2 of 2)
Assay: DAP-seq on PCR-amplified, unmethylated leaf genomic DNA
Peaks: 22225
Target rule: peak summit from 1,000 bp upstream to 200 bp downstream of the gene start

Genes with a peak near their start, continued:
AT4G13110, AT4G13330, AT4G13500, AT4G13540, AT4G13572, AT4G13630, AT4G13710, AT4G13720, AT4G13730, AT4G13790, AT4G13860, AT4G13918, AT4G14100, AT4G14160, AT4G14190, AT4G14200, AT4G14225, AT4G14230, AT4G14240, AT4G14250, AT4G14251, AT4G14260, AT4G14270, AT4G14380, AT4G14520,
AT4G14730, AT4G14805, AT4G14819, AT4G14820, AT4G14900, AT4G15056, AT4G15061, AT4G15070, AT4G15075, AT4G15096, AT4G15160, AT4G15270, AT4G15430, AT4G15470, AT4G15660, AT4G15670, AT4G15680, AT4G15700, AT4G15740, AT4G15955, AT4G15970, AT4G16024, AT4G16030, AT4G16060, AT4G16095,
AT4G16105, AT4G16155, AT4G16230, AT4G16270, AT4G16410, AT4G16560, AT4G16580, AT4G16670, AT4G16745, AT4G16748, AT4G16900, AT4G16915, AT4G16930, AT4G17020, AT4G17080, AT4G17200, AT4G17210, AT4G17215, AT4G17240, AT4G17245, AT4G17360, AT4G17370, AT4G17410, AT4G17420, AT4G17580,
AT4G17585, AT4G17650, AT4G17680, AT4G17690, AT4G17740, AT4G17760, AT4G17765, AT4G17790, AT4G17940, AT4G17990, AT4G18080, AT4G18205, AT4G18250, AT4G18282, AT4G18450, AT4G18570, AT4G18650, AT4G18692, AT4G18720, AT4G18840, AT4G18900, AT4G19006, AT4G19095, AT4G19130, AT4G19191,
AT4G19220, AT4G19390, AT4G19430, AT4G19590, AT4G19720, AT4G19740, AT4G19770, AT4G19860, AT4G19970, AT4G19980, AT4G20000, AT4G20040, AT4G20115, AT4G20190, AT4G20250, AT4G20300, AT4G20770, AT4G20880, AT4G20920, AT4G21140, AT4G21240, AT4G21300, AT4G21580, AT4G21620, AT4G21903,
AT4G21910, AT4G21970, AT4G22120, AT4G22160, AT4G22217, AT4G22240, AT4G22305, AT4G22310, AT4G22350, AT4G22370, AT4G22380, AT4G22390, AT4G22400, AT4G22460, AT4G22485, AT4G22505, AT4G22513, AT4G22517, AT4G22610, AT4G22620, AT4G22630, AT4G22635, AT4G22640, AT4G22650, AT4G22753,
AT4G22830, AT4G23103, AT4G23330, AT4G23432, AT4G23493, AT4G23620, AT4G23680, AT4G23760, AT4G23770, AT4G23870, AT4G23915, AT4G24140, AT4G24204, AT4G24440, AT4G24565, AT4G24590, AT4G24840, AT4G24973, AT4G25040, AT4G25160, AT4G25250, AT4G25290, AT4G25300, AT4G25400, AT4G25740,
AT4G25800, AT4G25870, AT4G25920, AT4G25930, AT4G25940, AT4G25980, AT4G26095, AT4G26130, AT4G26170, AT4G26180, AT4G26255, AT4G26280, AT4G26340, AT4G26380, AT4G26410, AT4G26470, AT4G26670, AT4G26675, AT4G26680, AT4G26795, AT4G26800, AT4G26820, AT4G26910, AT4G26950, AT4G26960,
AT4G27190, AT4G27240, AT4G27510, AT4G27530, AT4G27560, AT4G27570, AT4G27590, AT4G27700, AT4G27720, AT4G27840, AT4G27875, AT4G27880, AT4G27900, AT4G27980, AT4G28030, AT4G28085, AT4G28140, AT4G28150, AT4G28160, AT4G28180, AT4G28181, AT4G28240, AT4G28290, AT4G28300, AT4G28330,
AT4G28410, AT4G28480, AT4G28550, AT4G28564, AT4G28570, AT4G28790, AT4G28800, AT4G28830, AT4G28915, AT4G29000, AT4G29050, AT4G29070, AT4G29110, AT4G29240, AT4G29260, AT4G29270, AT4G29310, AT4G29360, AT4G29390, AT4G29400, AT4G29560, AT4G29570, AT4G29580, AT4G29930, AT4G29950,
AT4G30000, AT4G30010, AT4G30090, AT4G30250, AT4G30310, AT4G30470, AT4G30540, AT4G30570, AT4G30650, AT4G30660, AT4G30800, AT4G30820, AT4G31140, AT4G31310, AT4G31350, AT4G31355, AT4G31360, AT4G31470, AT4G31480, AT4G31510, AT4G31520, AT4G31530, AT4G31680, AT4G31740, AT4G31790,
AT4G31860, AT4G31875, AT4G31880, AT4G31930, AT4G31980, AT4G31985, AT4G32250, AT4G32272, AT4G32290, AT4G32295, AT4G32350, AT4G32360, AT4G32380, AT4G32430, AT4G32475, AT4G32510, AT4G32630, AT4G32700, AT4G32765, AT4G32800, AT4G32960, AT4G32970, AT4G32990, AT4G33060, AT4G33150,
AT4G33390, AT4G33400, AT4G33440, AT4G33560, AT4G33565, AT4G33720, AT4G33770, AT4G33800, AT4G33810, AT4G33820, AT4G33870, AT4G33945, AT4G34330, AT4G34360, AT4G34380, AT4G34419, AT4G34550, AT4G34560, AT4G34600, AT4G34760, AT4G34780, AT4G34790, AT4G34950, AT4G34975, AT4G35025,
AT4G35030, AT4G35220, AT4G35240, AT4G35263, AT4G35270, AT4G35670, AT4G35730, AT4G35733, AT4G35810, AT4G35910, AT4G35940, AT4G35987, AT4G36000, AT4G36090, AT4G36120, AT4G36130, AT4G36140, AT4G36150, AT4G36170, AT4G36190, AT4G36197, AT4G36210, AT4G36270, AT4G36440, AT4G36530,
AT4G36580, AT4G36610, AT4G36635, AT4G36700, AT4G36770, AT4G36790, AT4G36808, AT4G36820, AT4G36840, AT4G36850, AT4G36960, AT4G37090, AT4G37180, AT4G37190, AT4G37220, AT4G37230, AT4G37250, AT4G37510, AT4G37550, AT4G37560, AT4G37700, AT4G37820, AT4G37860, AT4G37895, AT4G38060,
AT4G38090, AT4G38100, AT4G38200, AT4G38225, AT4G38280, AT4G38300, AT4G38340, AT4G38495, AT4G38790, AT4G38860, AT4G38870, AT4G38890, AT4G39020, AT4G39040, AT4G39110, AT4G39140, AT4G39190, AT4G39235, AT4G39290, AT4G39300, AT4G39360, AT4G39361, AT4G39380, AT4G39404, AT4G39560,
AT4G39610, AT4G39615, AT4G39670, AT4G39680, AT4G39690, AT4G39745, AT4G39750, AT4G39795, AT4G39870, AT4G39930, AT4G40011, AT4G40040, AT4G40042, AT4G40050, AT4G40080, AT5G01030, AT5G01050, AT5G01210, AT5G01230, AT5G01280, AT5G01365, AT5G01420, AT5G01430, AT5G01440, AT5G01542,
AT5G01570, AT5G01590, AT5G01595, AT5G01660, AT5G01700, AT5G01720, AT5G01732, AT5G01760, AT5G01790, AT5G01800, AT5G01870, AT5G01890, AT5G02000, AT5G02050, AT5G02060, AT5G02070, AT5G02210, AT5G02435, AT5G02440, AT5G02530, AT5G02615, AT5G02640, AT5G02850, AT5G02920, AT5G02940,
AT5G02950, AT5G03285, AT5G03310, AT5G03350, AT5G03360, AT5G03406, AT5G03610, AT5G03620, AT5G03668, AT5G03700, AT5G03837, AT5G04060, AT5G04070, AT5G04120, AT5G04160, AT5G04210, AT5G04267, AT5G04270, AT5G04350, AT5G04380, AT5G04420, AT5G04440, AT5G04480, AT5G04500, AT5G04690,
AT5G04780, AT5G04840, AT5G05050, AT5G05070, AT5G05113, AT5G05230, AT5G05370, AT5G05400, AT5G05720, AT5G05800, AT5G05830, AT5G05900, AT5G05910, AT5G06050, AT5G06165, AT5G06180, AT5G06190, AT5G06280, AT5G06430, AT5G06450, AT5G06480, AT5G06560, AT5G06580, AT5G06590, AT5G06660,
AT5G06670, AT5G06750, AT5G06755, AT5G07040, AT5G07090, AT5G07135, AT5G07380, AT5G07400, AT5G07590, AT5G07600, AT5G07610, AT5G07625, AT5G07650, AT5G07940, AT5G08010, AT5G08050, AT5G08180, AT5G08200, AT5G08250, AT5G08270, AT5G08300, AT5G08305, AT5G08390, AT5G08415, AT5G08520,
AT5G08565, AT5G08600, AT5G08650, AT5G08660, AT5G08695, AT5G08720, AT5G08760, AT5G08770, AT5G09210, AT5G09270, AT5G09300, AT5G09380, AT5G09390, AT5G09430, AT5G09443, AT5G09450, AT5G09560, AT5G09630, AT5G09655, AT5G09700, AT5G09710, AT5G09711, AT5G09720, AT5G09780, AT5G09800,
AT5G09830, AT5G09840, AT5G09876, AT5G09940, AT5G10020, AT5G10070, AT5G10080, AT5G10120, AT5G10130, AT5G10580, AT5G10620, AT5G10625, AT5G10630, AT5G10690, AT5G10700, AT5G10710, AT5G10750, AT5G10830, AT5G10900, AT5G10910, AT5G10946, AT5G10980, AT5G11010, AT5G11130, AT5G11230,
AT5G11325, AT5G11330, AT5G11340, AT5G11600, AT5G11620, AT5G11640, AT5G11720, AT5G11810, AT5G11840, AT5G11900, AT5G11910, AT5G11930, AT5G12010, AT5G12043, AT5G12050, AT5G12236, AT5G12240, AT5G12850, AT5G12890, AT5G13250, AT5G13360, AT5G13400, AT5G13410, AT5G13500, AT5G13917,
AT5G13970, AT5G13980, AT5G14140, AT5G14280, AT5G14330, AT5G14410, AT5G14470, AT5G14530, AT5G14540, AT5G14550, AT5G14690, AT5G14710, AT5G14790, AT5G14880, AT5G14890, AT5G14920, AT5G15040, AT5G15050, AT5G15220, AT5G15390, AT5G15510, AT5G15610, AT5G15690, AT5G15740, AT5G15802,
AT5G15810, AT5G15815, AT5G15820, AT5G15980, AT5G16040, AT5G16090, AT5G16130, AT5G16210, AT5G16230, AT5G16250, AT5G16280, AT5G16285, AT5G16286, AT5G16460, AT5G16470, AT5G16650, AT5G16810, AT5G16870, AT5G16880, AT5G16920, AT5G17120, AT5G17190, AT5G17350, AT5G17460, AT5G17560,
AT5G17650, AT5G17720, AT5G17840, AT5G17980, AT5G18150, AT5G18190, AT5G18200, AT5G18360, AT5G18430, AT5G18460, AT5G18470, AT5G18475, AT5G18550, AT5G18600, AT5G18661, AT5G18730, AT5G18740, AT5G18748, AT5G18750, AT5G18800, AT5G18840, AT5G18850, AT5G18910, AT5G18950, AT5G18990,
AT5G19050, AT5G19060, AT5G19095, AT5G19100, AT5G19150, AT5G19151, AT5G19340, AT5G19350, AT5G19580, AT5G19590, AT5G19640, AT5G19740, AT5G19750, AT5G19760, AT5G19830, AT5G19860, AT5G19890, AT5G19930, AT5G19940, AT5G19950, AT5G19960, AT5G19970, AT5G20030, AT5G20045, AT5G20060,
AT5G20110, AT5G20190, AT5G20260, AT5G20290, AT5G20700, AT5G20740, AT5G20790, AT5G20950, AT5G21070, AT5G21378, AT5G21910, AT5G21950, AT5G21960, AT5G22140, AT5G22150, AT5G22280, AT5G22320, AT5G22460, AT5G22480, AT5G22490, AT5G22555, AT5G22560, AT5G22580, AT5G22608, AT5G22620,
AT5G22670, AT5G22680, AT5G22690, AT5G22720, AT5G22810, AT5G22840, AT5G22875, AT5G23035, AT5G23200, AT5G23330, AT5G23480, AT5G23490, AT5G23610, AT5G23700, AT5G23970, AT5G23989, AT5G24040, AT5G24070, AT5G24130, AT5G24165, AT5G24190, AT5G24210, AT5G24352, AT5G24390, AT5G24430,
AT5G24450, AT5G24490, AT5G24593, AT5G24680, AT5G25102, AT5G25310, AT5G25360, AT5G25422, AT5G25550, AT5G25820, AT5G25870, AT5G26080, AT5G26090, AT5G26130, AT5G26150, AT5G26220, AT5G26260, AT5G26270, AT5G26600, AT5G26617, AT5G26622, AT5G26630, AT5G26670, AT5G26690, AT5G26700,
AT5G26805, AT5G26810, AT5G26960, AT5G26990, AT5G27170, AT5G27220, AT5G27240, AT5G27390, AT5G27430, AT5G27710, AT5G27730, AT5G27810, AT5G27860, AT5G27880, AT5G27920, AT5G28090, AT5G28190, AT5G28520, AT5G28615, AT5G28730, AT5G28780, AT5G28781, AT5G28821, AT5G28960, AT5G29054,
AT5G29560, AT5G29624, AT5G30520, AT5G31412, AT5G32440, AT5G33406, AT5G33439, AT5G34828, AT5G35430, AT5G35688, AT5G35732, AT5G35890, AT5G35926, AT5G36002, AT5G36160, AT5G36290, AT5G36960, AT5G37130, AT5G37430, AT5G37440, AT5G37450, AT5G37485, AT5G37490, AT5G37540, AT5G37760,
AT5G37840, AT5G37870, AT5G37900, AT5G37920, AT5G37970, AT5G38000, AT5G38010, AT5G38050, AT5G38080, AT5G38130, AT5G38170, AT5G38180, AT5G38212, AT5G38290, AT5G38310, AT5G38510, AT5G38520, AT5G38680, AT5G38820, AT5G38840, AT5G38890, AT5G38910, AT5G38960, AT5G39024, AT5G39240,
AT5G39330, AT5G39460, AT5G39470, AT5G39560, AT5G39570, AT5G39580, AT5G39581, AT5G39870, AT5G39880, AT5G39895, AT5G39900, AT5G39980, AT5G40090, AT5G40100, AT5G40250, AT5G40275, AT5G40310, AT5G40348, AT5G40490, AT5G40500, AT5G40620, AT5G40810, AT5G41109, AT5G41280, AT5G41350,
AT5G41590, AT5G41605, AT5G41620, AT5G41685, AT5G41740, AT5G41760, AT5G41900, AT5G41950, AT5G42050, AT5G42110, AT5G42120, AT5G42203, AT5G42280, AT5G42430, AT5G42504, AT5G42510, AT5G42560, AT5G42591, AT5G42680, AT5G42700, AT5G42760, AT5G42825, AT5G43000, AT5G43066, AT5G43120,
AT5G43140, AT5G43390, AT5G43440, AT5G43540, AT5G43550, AT5G43660, AT5G43720, AT5G43730, AT5G43770, AT5G43870, AT5G44090, AT5G44265, AT5G44270, AT5G44300, AT5G44310, AT5G44320, AT5G44330, AT5G44578, AT5G44580, AT5G44585, AT5G44590, AT5G44600, AT5G44630, AT5G44840, AT5G44850,
AT5G44950, AT5G45060, AT5G45180, AT5G45280, AT5G45410, AT5G45428, AT5G45430, AT5G45450, AT5G45469, AT5G45590, AT5G45630, AT5G45880, AT5G45920, AT5G45950, AT5G45960, AT5G46070, AT5G46190, AT5G46380, AT5G46390, AT5G46600, AT5G46720, AT5G46850, AT5G46877, AT5G46930, AT5G47070,
AT5G47180, AT5G47250, AT5G47550, AT5G47590, AT5G47635, AT5G47660, AT5G47920, AT5G47980, AT5G48130, AT5G48320, AT5G48412, AT5G48430, AT5G48490, AT5G48530, AT5G48540, AT5G48575, AT5G48650, AT5G48710, AT5G48740, AT5G48770, AT5G48780, AT5G48860, AT5G48900, AT5G49050, AT5G49130,
AT5G49170, AT5G49470, AT5G49500, AT5G49540, AT5G49555, AT5G49900, AT5G49920, AT5G50120, AT5G50230, AT5G50290, AT5G50860, AT5G51110, AT5G51130, AT5G51140, AT5G51180, AT5G51340, AT5G51410, AT5G51590, AT5G51780, AT5G51890, AT5G51900, AT5G51950, AT5G51960, AT5G51980, AT5G52050,
AT5G52070, AT5G52280, AT5G52380, AT5G52390, AT5G52450, AT5G52540, AT5G52720, AT5G52740, AT5G52760, AT5G52780, AT5G52810, AT5G52965, AT5G52980, AT5G52990, AT5G53030, AT5G53070, AT5G53260, AT5G53320, AT5G53330, AT5G53360, AT5G53380, AT5G53410, AT5G53480, AT5G53486, AT5G53490,
AT5G53540, AT5G53620, AT5G53750, AT5G53820, AT5G54020, AT5G54040, AT5G54062, AT5G54067, AT5G54300, AT5G54480, AT5G54700, AT5G54750, AT5G54890, AT5G55131, AT5G55135, AT5G55180, AT5G55360, AT5G55430, AT5G55460, AT5G55505, AT5G55508, AT5G55510, AT5G55565, AT5G55670, AT5G55690,
AT5G55770, AT5G55800, AT5G55855, AT5G55860, AT5G55900, AT5G55960, AT5G56160, AT5G56240, AT5G56370, AT5G56420, AT5G56440, AT5G56480, AT5G56590, AT5G56745, AT5G56770, AT5G56880, AT5G56980, AT5G56990, AT5G57000, AT5G57010, AT5G57070, AT5G57170, AT5G57340, AT5G57410, AT5G57535,
AT5G57720, AT5G57785, AT5G57820, AT5G57950, AT5G58090, AT5G58100, AT5G58110, AT5G58412, AT5G58660, AT5G58790, AT5G58830, AT5G58990, AT5G59000, AT5G59050, AT5G59210, AT5G59250, AT5G59330, AT5G59390, AT5G59395, AT5G59400, AT5G59540, AT5G59600, AT5G59610, AT5G59660, AT5G59700,
AT5G59970, AT5G59990, AT5G60010, AT5G60080, AT5G60130, AT5G60380, AT5G60400, AT5G60460, AT5G60553, AT5G60615, AT5G60820, AT5G60840, AT5G60945, AT5G60980, AT5G61090, AT5G61140, AT5G61170, AT5G61290, AT5G61390, AT5G61400, AT5G61470, AT5G61560, AT5G61570, AT5G61610, AT5G61670,
AT5G61710, AT5G61890, AT5G61970, AT5G62060, AT5G62200, AT5G62280, AT5G62330, AT5G62350, AT5G62420, AT5G62570, AT5G62730, AT5G62760, AT5G62770, AT5G62780, AT5G62865, AT5G62900, AT5G62910, AT5G63080, AT5G63085, AT5G63170, AT5G63180, AT5G63220, AT5G63240, AT5G63270, AT5G63280,
AT5G63370, AT5G63380, AT5G63410, AT5G63700, AT5G63740, AT5G63830, AT5G63990, AT5G64030, AT5G64230, AT5G64430, AT5G64460, AT5G64735, AT5G64780, AT5G65000, AT5G65005, AT5G65250, AT5G65340, AT5G65380, AT5G65495, AT5G65620, AT5G65660, AT5G65880, AT5G66005, AT5G66010, AT5G66150,
AT5G66211, AT5G66220, AT5G66230, AT5G66650, AT5G66675, AT5G66790, AT5G66820, AT5G66840, AT5G66960, AT5G67050, AT5G67090, AT5G67170, AT5G67220, AT5G67350, AT5G67411, AT5G67488, AT5G67630, AT7SL-1, ATARCA, AtATG18a, ATB' BETA, ATBET12, ATCHR12, ATCHX7, ATCOAE,
ATCSLA15, ATCSLB05, ATDOF4.2, ATE1, ATERDJ3A, ATFP8, ATG10, ATG6, ATGSTF13, ATH1, ATH9, ATHSRP54A, ATK2, ATL1F, ATL4, ATL4H, ATLP-1, ATM, ATM1, ATMAP65-6, ATMPK8, ATMRK1, AtMYB103, ATOBGM, ATOEP16-2,
ATOEP16-4, ATPMEPCRB, ATPMEPCRD, ATR, ATRER1C1, AtRZ-1c, ATS1, ATS2, AtS40-3, ATSAC1B, ATSDI1, ATSMC2, AtSPO22, ATTRX4, ATU2AF65A, ATVPS33, ATXRCC1, ATYKT62, AUF1, AUR3, AUX1, AVA-P1, AVA-P4, AVP1, AXR3,
AXR4, B70, BAG2, BAG7, BAK1, BAM2, BAP2, BARD1, BAT5, BBM, BBX13, BBX31, BBX9, BCE2, BEE2, BEL1, BES1, BET9, BETA-TIP, BGAL17, BGAL3, BGAL8, BGLU11, BGLU14, BGLU19,
BGLU2, BGLU24, BGLU28, BGLU33, BGLU34, BGLU45, BGLU46, BGLU7, BHLH101, bHLH121, bHLH39, BIGYIN, BIK1, BIM1, BIM3, BIP1, BKI1, BLH11, BLH2, BLOS2, BLT, BMY3, BNS, BOR4, BPC3,
BPM3, BPS1, BRCC36A, BRG2, BRG3, BRU6, BRXL1, BSK2, BSK4, BSL2, BSL3, BT4, BT5, BTR1L, BUBR1, BZIP24, BZIP34, bZIP42, bZIP44, C2, CAD1, CAL, CAM1, CAM9, CAMBP25,
Cand1, CAND1, Cand2, Cand3, CaS, CASP4, CAT3, CAT4, CAT7, CAT8, CAX1, CAX3, CAX4, CB5-B, CBL, CBL1, CCB3, CCD7, CCH, CCR2, CCT, CCX4, CDKB2;2, CDKD1;1, CDKD1;3,
CDL1, CDS5, CDT1, CEG, CEL5, CEP3, CER2, CER7, CERK1, CF9, CFM3B, CHR18, CHX15, CHX19, CHX2, CHX25, CHX26, CHX27, CID13, CID4, CID7, CIPK13, CIPK15, CIPK9, CK1,
CKX3, CKX5, CKX7, CLE10, CLE17, CLE2, CLE21, CLE26, CLE27, CLE40, CLE42, CLE5, CLE6, CLE9, CLF, CLH2, CLL1, CLP2, CLPB3, CLPP6, CLV3, CML38, CNGC12, CNGC15, CNGC17,
CNGC18, CNGC3, CNX1, CNX2, CNX5, COAD, COI1, COPT1, COPT2, COPT3, COPT6, COR314-TM2, COR413IM1, COX15, CPA, CPD, CPI1, CPK13, CPK16, CPK18, CPK28, CPK6, CPK7, CPL1, CPL3,
CPN10, CPR5, CPSRP54, CPT, cPT5, cPT6, cPT9, CRA1, CRF2, CRF3, CRF4, CRF6, CRF9, CRK27, CRK29, CRK3, CRK31, CRK33, CRK36, CRK37, CRK5, CRK6, CRR21, CRR22, CRR4,
CRR7, CRSH, CRY2, CSLA10, CSLB06, CSLD4, CSP3, CST, CSY1, CTEXP, CTF18, CTF2A, CuAO1, CW9, CWINV2, CXIP2, CYCB3;1, CYCD1;1, CYCD3;2, CYCD5;1, CYCH;1, CYCP1;1, CYCP2;1, CYCP3;2, CYCT1;3,
CYCT1;4, CYL1, CYP38, CYP702A8, CYP704A2, CYP705A19, CYP705A4, CYP706A2, CYP706A5, CYP706A6, CYP706A7, CYP707A2, CYP708A1, CYP709B2, CYP709B3, CYP710A2, CYP711A1, CYP714A1, CYP716A1, CYP71A26, CYP71A28, CYP71B14, CYP71B21, CYP71B4, CYP71B9,
CYP76C2, CYP76G1, CYP78A10, CYP78A5, CYP78A7, CYP78A8, CYP81D1, CYP81G1, CYP82F1, CYP82G1, CYP86A2, CYP86C3, CYP89A2, CYP94C1, CYP94D1, CYP96A15, CYP96A9, CYSB, D-CDES, DABB1, DAD1, DAR3, DAR5, DAU1, DCL1,
DCL2, DCL3, DEG11, DELTA-TIP, DET2, DFD, DFL2, DFR, DGK1, DGL1, DIN11, DIN2, DiT1, DiT2.2, DL1B, DL1E, DLAH, DMP2, DMS11, DMS3, DND1, DNF, DOF6, DOT2, DOT3,
DPA, DPA4, DPMS3, DR4, DRB4, DREB19, DREB26, DREB2A, DRM3, DRP4A, DRP4C, DRS1, DRT112, DSPTP1, DSS1(I), DUO1, DUR3, DVL21, DWA1, DWF4, DWF5, DXPS1, E1 ALPHA, E13L3, E2F3,
EB1a, EB1C, EBF1, EBF2, EBS, EBS1, EBS3, EBS5, ECA2, ECA4, ECP63, ECS1, EDA10, EDA11, EDA31, EDL2, EEL, EER4, EGY1, EID1, EIF2 ALPHA, EIF3B-2, EIF3G2, EIF4A1, EIF4E,
EIR1, ELF4-L4, ELF5A-1, ELF7, ELI3-1, ELI3-2, EMB1030, EMB1135, emb1187, EMB1241, EMB1270, emb1381, emb1441, EMB1586, EMB1674, EMB175, EMB1865, emb1967, EMB2271, EMB2369, emb2410, EMB2421, EMB2423, EMB2453, emb2458,
EMB2654, emb2726, EMB2743, EMB2754, EMB2766, EMB2775, EMB2786, EMB2795, EMB3012, EMB3101, EMB3103, EMB3108, EMB3127, EMB3137, EMB3143, EMB3144, EMB3147, EMB975, EML4, EMS1, ENGase85B, ENO1, ENOC, ENODL14, ENODL2,
ENODL22, ENP, EP3, EPF1, EPR1, EPS1, ERD1, ERD10, ERD15, ERD9, ERF2, ERF38, ERF4, ERF53, ERF6, ERL1, ESP, ESP1, ET2, ETC1, ETFQO, ETP1, EXL4, EXL6, EXL7,
EXO70E2, EXO70F1, EXO70H3, EXPA1, EXPA12, EXPA16, EXPA20, EXPA24, EXPA6, EXPA7, EXPA9, EXPB4, EYA, FAAH, FAC19, FAO3, FAR5, FAR8, FBA1, FBA4, FBH3, FBH4, FBL17, FBP, FBS3,
FCLY, FDH, FEI2, FER2, Fes1C, FEZ, FH3, FHIT, FIP1[V], FIP2, FIP37, FKBP15-1, FLA12, FLA9, FLDH, FLR1, FLS3, FLS6, FLU, FMO GS-OX2, FOLT1, FPS2, FQR1, FRI, FRO1,
FRO2, FRO5, FRS10, FRU, FSD1, FTM1, FTRA1, ftsh10, ftsh7, FTSZ2-1, FUC1, FUT2, FUT3, FUT8, FYPP1, FZR2, G-TMT, G2484-1, G3Pp1, G6PD6, GA2OX7, GAD, GAD5, GAE5, GAF1,
GalAK, GALS1, GALS2, GATA1, GATA17, GATA2, GATA26, GATA29, GATA9, GATL2, GATL3, GATL6, GAUT14, GAUT2, GBF2, GBF3, GC5, GCP2, GCR1, GDAP1, GDH1, GDI, GDPD2, GDU1, GEA6,
GER2, GER3, GFAT, GG1, GGH2, GGPS6, GH3.3, GH3.9, GH9A1, GH9A3, GH9B1, GH9B11, GH9B12, GH9B13, GH9B14, GH9B7, GI, GID1C, GIL1, GILP, GIP1, GIS, GIS2, GK-1, GL22,
GLA1, GLB1, GLC, GLDP2, GLIP2, GLIP3, GLK2, GLR2.1, GLR2.8, GLR3.5, GLTP1, GLTP2, GLTP3, GLU1, GLU2, GLX2-4, GLX2-5, GLYR1, GNL1, GNL2, GolS1, GolS2, GolS3, GONST4, GORK,
GOS12, GPAT1, GPAT2, GPAT7, GPAT9, GPCR, GPT1, GPX1, GPX7, GPX8, GR, GR-RBP2, GRF11, GRF3, GRF8, GRF9, GRP16, GRXC2, GrxC5, GSO1, GSR2, GSTF2, GSTF6, GSTF9, GSTL3,
GSTT2, GSTU14, GSTU16, GSTU20, GSTU23, GSTU26, GSTU3, GSTU5, GSTU6, GTG2, GulLO1, GulLO3, GulLO4, GulLO5, GulLO6, GYRB2, GYRB3, H2AXA, HA11, HA4, HA5, HA7, HAC1, HAF01, HAF2,
HAM1, HAM4, HAP13, HAT2, HAT3, HAT3.1, HAT9, HB-3, HB-7, HB-8, HB17, HB2, HB22, HB24, HB4, HB40, HBI1, HCC1, HCC2, HCD1, HCEF1, HCF107, HCF153, HCF243, HCT,
HD2C, HDA18, HDA3, HDA7, HDA9, HDG3, HDG4, HDK, HDR, HDS, HEMB1, HEMC, HEME2, HEN4, HESO1, HEXO2, HGO, HHP2, HHP4, HIP1, HIT1, HK1, HK5, HLECRK, HMG,
HMG1, HMGB5, HO4, HOS15, HOS3-1, HOT5, HP6, HPL1, HPR, HPR3, HPY2, HR3, HR4, HSF1, HSF3, HSFA1E, HSFA7A, HSK, HSL1, HSP1, HSP60-3A, HSP90.1, HST, HTA8, HUA2,
HVA22D, HVA22K, HVT1, HXK2, HYD1, HYH, IAA10, IAA15, IAA2, IAA30, IAR1, IAR3, ICK3, ICR1, ICS2, ICU2, IDD2, IDH-V, IDH-VI, IDH1, IDH2, IDL1, IDL2, IDL3, ILL2,
ILL5, ILR1, ILR3, IMPA-2, IMPA-7, IMPA-9, INDH, ING1, INT2, IPK1, IPK2a, IPP2, IPT1, IPT3, IPT7, IPT8, IQD22, iqd33, IRX12, IRX15-L, ISA1, ISA3, ISU3, IYO, J2,
J8, JAC1, JAL33, JMJ18, JR1, KAB1, KAO2, KASI, KAT3, KCO3, KCR2, KCS10, KCS11, KCS19, KCS2, KCS6, KCS8, KEA2, KEA6, KIN1, KIN2, KINESIN-13A, KMS1, KNAT1, KNAT2,
KNAT4, KPHMT1, KUOX1, KUP7, KUP9, La1, LAC12, LAC5, LACS1, LACS8, LAF3, LAG1, LAP1, LAP2, LAP6, LARP6c, LBD1, LBD15, LBD18, LBD2, LBD26, LBD33, LBD39, LCR12, LCR22,
LCR23, LCR26, LCR29, LCR34, LCR35, LCR37, LCR4, LCR42, LCR67, LCR7, LCR75, LCR9, LCV1, LEA, LEA14, LEA18, LEA3, LECRKA4.1, LECRKA4.3, LEJ1, LEW3, LFY, LGT5, Lhca6, LHCB2.2,
LHCB2.3, LHCB4.2, LHCB6, LHW, LHY, LIG6, LKP2, LNG1, LNO1, LOG4, LOH1, LON4, LOV1, LOX1, LOX5, LOX6, LPAT4, LPP2, LPP4, LPPgamma, LpxD2, LpxK, LRP1, LSH8, LSMT-L,
LTPG2, LUL2, LUL3, LUP1, LUP2, LUP5, LURE1.2, LUT1, LYK2, LYK5, LZF1, MAC3A, MAC5B, MAC5C, MAF4, MAKR1, maMYB, MAN1, MAN7, MAP1C, MAP1D, MAP65-8, MAP70-4, MAPKKK13, MAPKKK19,
MAPKKK21, MAPKKK5, MAX2, MBD1, MBD9, MBP2, MBR2, MC4, MC6, MC8, MCA2, MCC1, MCT2, MDH, MDHAR, MEB1, MEE27, MEE29, MEE3, MEE38, MEE39, MEE44, MEE48, MEE51, MEE8,
MEF19, MEF20, MEF8S, MEKK1, MEMB11, MES1, MES13, MES18, MES19, MES6, MES9, MET18, Mfl1, MGE1, MGT5, MIM, MIPS1, MIPS3, MIR156d, MIR157c, MIR157d, MIR159a, MIR162a, MIR162b, MIR163,
MIR164c, MIR165b, MIR166d, MIR167b, MIR169c, MIR169d, MIR169g, MIR169h, MIR169n, MIR171c, MIR172b, MIR172c, MIR2111a, MIR2111b, MIR319b, MIR319c, MIR391, MIR394b, MIR395d, MIR396b, MIR397a, MIR397b, MIR398b, MIR398c, MIR399b,
MIR400, MIR408, MIR416, MIR417, MIR447a, MIR771, MIR827, MIR835, MIR849, MIR850, MIR851, MIR857, MIR858a, MIR860, MIR862, MIR867, MIRO2, MKK10, MKK3, MKK6, MKK7, MKK8, ML4, ML5, MLO11,
MLO12, MLO9, MLP168, MLP328, MLP423, mMDH1, MNP, MNS3, MO1, MOM, MOR1, MOS1, MOS14, MOT1, MP, MPK12, MPK16, MPK17, MPK18, MPK19, MPK3, MPK6, MPPalpha, MRH2, MRL7,
MS2, mSFC1, MSH3, MSI3, MSL10, MSL3, MSL5, MSR2, MSRB6, MSRB7, MSRB8, MT2A, mtACP2, MTHFR2, mtHsc70-1, MTM1, MTM2, MTO1, MUM4, MURE, MVD1, MYB102, MYB111, MYB116, MYB117,
MYB120, MYB121, MYB15, MYB17, MYB2, MYB23, MYB28, MYB3, MYB305, MYB41, MYB48, MYB49, MYB50, MYB53, MYB56, MYB65, MYB72, MYB76, MYB80, MYB83, MYB85, MYB86, MYB97, MYBC1, MYBL2,
MYC2, MYC3, NAC015, NAC019, NAC020, NAC023, NAC052, NAC060, NAC061, NAC070, NAC074, NAC089, NAC090, NAC097, NAC103, NAC3, NAC6, NADK1, NADK3, NADP-ME1, NADP-ME2, NAGK, NAGS1, NAMT1, NAP1;4,
NAR1, NAS1, NAS3, NAT7, NBS1, NCED3, NdhN, NDT1, NDT2, NEDD1, NEK4, NEK5, NF-YA2, NF-YA7, NF-YA9, NF-YB12, NF-YB13, NF-YB4, NF-YB5, NF-YB6, NF-YC11, NF-YC6, NF-YC7, NFD2, NFD6,
NFU1, NFU2, NHX1, NHX4, NHX6, NHX8, NIC2, NINJA, NIP6;1, NIT1, NIT3, NLM1, nMAT1, NOP10, NOXY2, NP1, NP2, NPC1, NPC4, NPG1, NQR, NRAMP3, NRAMP6, NRPB1, NRPB10,
NRPB7, NRPB8B, NRPB9A, NRPB9B, NRT1.7, NRT2.3, NRT2.6, NTL8, NTMC2T2.1, NTMC2T6.1, NTT, NUC-L1, NUDT16, NUDT2, NUDT22, NUDT24, NUDT3, NUDT8, NUDT9, NUDX26, NUFIP, NUP1, OASC, OCT1, OFP1,
OFP15, OFP18, OFP6, OFP9, OLEO1, OLEO2, OLEO4, OLI2, OMT1, OPR2, OPS, OPT6, ORA59, ORC2, ORC4, ORC6, OSB4, OSH1, OTP43, OTP81, OXA1, OXA1L, OXS2, OZF1, P1R1,
P1R3, p24beta2, P4H13, PA200, PAA1, PAA2, PAB6, PAC1, PAD1, PAD2, PAE2, PAF2, PAL1, PAN, PAP10, PAP22, PAP23, PAP85, PAR1, PAS2, PATL2, PBC2, PBE1, PBRP, PBS2,
PCB2, PCK2, PCNA2, PDCB1, PDE135, PDE312, PDE345, PDF1, PDF1.2b, PDS1, PEP, PEP7, PEPKR1, PER64, PERK14, PERK3, PEX11A, PEX11C, PEX14, PEX19-2, PFA-DSP2, PFD3, PFD5, PFK3, PFL,
PGGT-I, PGL2, PGM2, PGP1, PGP10, PGPS2, PGR7, PGSIP1, PGSIP6, PGSIP7, PGSIP8, PGY1, PHB, PHE1, PHI-1, PHOS34, Phox4, PHS1, PHT1;2, PHT1;3, PHT1;4, PHYB, PHYC, PHYD, PI,
PI4K GAMMA 4, PID, PID2, PIL5, PIP1;5, PIP1A, PIP3, PIR121, PIRL1, PIRL5, PIRL6, PIRL8, PKS4, PLA-I{beta]2, PLA-I{gamma}1, PLDALPHA1, PLDP2, PLIM2a, PLIM2b, PLP3b, PLP4, PLP9, PLS, PLT2, PMAT1,
PMDH1, PME3, PMEI1, PMSR4, PNG1, Pnsl5, POL, POLA2, POLD4, Pol{lambda}, POR C, PP2-A13, PP2-A2, PP2-A3, PP2-A7, PP2-B11, PP2CA, PPa2, PPa6, PPC2, PPI1, PPK1, PPOX, PPT2, PR4,
PR5K, PRA1.A1, PRA1.A3, PRA1.B2, PRA1.B3, PRA1.B4, PRA1.E, PRAF1, PRF5, PRHA, PRK4, PRK5, PRMT1A, PRORP2, PRP39, PRP40C, PRS, PRSL1, PRXCA, PSAF, PSAH2, PSAO, PSAT1, PSB29, PSBW,
PSL4, PSP, PSY1, PTAC12, PTAC2, PTAC3, PTF1, PTI1-4, PTL, PTR1, PUB23, PUB39, PUB8, PUM11, PUM12, PUM17, PUM20, PUM22, PUM9, PUP17, PUP19, PUP2, PUP5, PUP9, PUR4,
PUR7, PUT1, PUT2, PUT4, PUT5, PUX4, PWD, PWP2, PYE, PYL10, PYL3, PYL7, PYR4, QPT, QWRF8, RAB18, RABA1d, RABA1g, RABA4D, RABA5d, RABG3E, RABH1a, RABH1e, RAC3, RAC6,
RAD4, RAD50, RAD51C, RALFL16, RALFL19, RALFL2, RALFL28, RALFL30, RALFL33, RALFL6, RAN-1, RAN3, RAP2.1, RAP2.2, RAPTOR1, RAPTOR2, RARE1, RAV2, RbcX2, RBE, RBL10, RBP45A, RBP45B, RBP47C, RBP47C',
RCAR1, RCAR3, RCE1, RCI2A, RCK, RD19, RD20, RD26, RDH2, RDR2, RECQ4A, RER1, RFO1, RGA1, RGP2, RGP5, RGTA2, RGXT3, RH1, RH39, RHD2, RHL41, RHS12, RHS8, RIC6,
RIC7, RIN4, RIP4, RKD1, RKD3, RL3, RL5, RLF, RLK, RLK902, RLM1, RLP11, RLP12, RLP21, RLP22, RLP3, RLP32, RLP36, RLP41, RLP43, RLP48, RLP56, RLP57, RMR1, RNS3,
ROC1, ROP9, ROPGEF1, ROPGEF10, ROPGEF14, ROPGEF3, ROPGEF8, ROPGEF9, ROS4, ROXY1, RP1, RPA32B, RPA70D, RPK1, RPL10B, RPL3P, RPL4, RPL9, RPN10, RPN12b, RPN8A, RPP27, RPP4, RPS1, RPS10,
RPS11-BETA, RPS19, RPS2, RPS4, RPS5, RPT2, RPT2b, RPT4A, RPT6A, RR16, RR2, RRF, RRP4, RRP41, RRS1, RS31, RS40, RSR4, RST1, RSW10, RSW3, RSY3, RTFL1, RTFL11, RTFL13,
RTFL15, RTFL16, RTM1, RUG2, RUS6, RWA1, RWA4, RWP1, SAC9, SAD1, SAG12, SAG18, SAG29, SAL2, SAMBA, SAMC1, SAUR36, SAUR68, SAUR9, SBE2.2, SBP1, SBP2, SBPASE, SBT1.3, SBT4.13,
SCAB1, SCAMP2, SCAR4, SCE1, SCI1, SCL14, SCL33, SCL5, SCN1, SCPL11, scpl16, SCPL19, scpl2, scpl31, scpl35, SCPL43, scpl46, SCR, SCRL15, SDC, SDD1, SDG11, SDG14, SDG16, SDG25,
SDG29, SDH3-1, SDN1, SDR2, SDR5, SDS, SDT, SEC22, SEC5A, SEC61 BETA, SECE1, SEF, SEN1, SEN2, SEOa, SEP1, SEP3, SERAT1;1, SESA3, SFR2, SGA2, SGP2, SHA, SHH2, SHL1,
SHM4, SHN1, SHN2, SHN3, SHV3, SIB1, SIC, SIEL, SIG4, SIP4, SK 11, SK15, SKdZeta, SKIP, SKIP16, SKIP6, SKL2, SKP2B, sks12, sks13, sks14, sks16, SKS2, sks5, SKS6,
sks8, SLAH1, SLAH2, SLAH3, SLK2, SLO2, SLOMO, SLY1, SMC6A, SMG7, SMO1-1, SMP1, SMT3, SMZ, SNAP30, SNRK2.1, SNRK2.4, SNZ, SOFL1, SOM, SOS2, SOT18, SP1L3, SP1L4, SP1L5,
SPC98, SPCH, SPDS2, SPL10, SPL11, SPL12, SPL3, SPL9, SPPA, SPPL1, SPPL4, SPPL5, SPS1, SPX1, SQS1, SR1, SR30, SR34a, SR45a, SRF8, SRS2, SS2, SS3, SSE1, SSI2,
SSL4, ST4B, STH, STL2P, STN7, STOMAGEN, STP6, STP9, STR18, STS, STY2, SUC9, SULA, SUMO3, SUMO5, SUS6, SUT4, SUVH1, SUVH2, SUVR4, SVL5, SVR1, SVR7, SWAP70, SWC2,
SWEET10, SWEET14, SWEET2, SWI1, SWI2, SWI3A, SYN1, SYN2, SYP121, SYP122, SYP52, SYP72, SYTB, SYTD, TADA, TAF12, TAF13, TAF15b, TAF4, TAF4B, TAF6B, TAF7, TAO1, TAR2, TAS1A,
TAT3, TBL12, TBL16, TBL22, TBL23, TBL27, TBL32, TBL33, TBL36, TBL38, TCP-1, TCP1, TCP14, TCP15, TCP5, TCP9, TDX, TED4, TED6, TEJ, TEL1, TEM1, TES, TET7, TET9,
TGA7, TGG3, TGH, TH9, THA1, THIC, THO5, THO7, TI2, Tic20-II, Tic20-V, TIC55-II, TIM23-3, TIM44-1, TIM8, TIP, TIP2;2, TK1b, TKL, TLL1, TLP7, TMAC2, TMN6, TMO6, tny,
TO2, TOC132, TOC33, TOC75-I, TOM20-2, TOM20-3, TOM22-I, TOP1BETA, TOP6B, TOPP4, TOR1, TPD1, TPK4, TPP2, TPPC, TPR1, TPR14, TPR2, TPR7, TPR9, TPS04, TPS11, TPS7, TPS8, TRM13,
TRM19, TRM20, TRM21, TRM26, TRM34, TRM5, TSB2, TSC10A, TSC10B, TT10, TT2, TT7, TT8, TTL3, TTR1, TUA4, TUB3, TUB6, TUB8, Tudor1, TWD1, TY1, ty2, TZP, U2.5,
U2A', U2AF35B, U3D, UBA 2, UBC16, UBC18, UBC22, UBC32, UBC35, UBL5, UBP14, UBP15, UBP16, UBP1A, UBP1B, UBP2, UBP22, UBP27, UBP5, UBQ13, UCC3, UCN, UCP3, UGT71B5, UGT71C2,
UGT71C4, UGT71C5, UGT73B3, UGT74F2, UGT76C2, UGT76E1, UGT78D1, UGT78D3, UGT84A1, UGT85A1, UGT85A3, ULP1D, ULT1, UMAMIT15, UMAMIT19, UMAMIT32, UMAMIT33, UMAMIT40, UMAMIT47, UMAMIT9, UNE11, UNE12, UNE2, UNE7, UNE9,
UPF3, UPL6, URE, UREG, UTR1, UVI4, UVR3, UVR8, VAB1, VAB2, VAL3, VAMP725, VAT1, VDAC4, VGD1, VGT1, VHA-A3, VIM1, VIM2, VIM5, VIN3, VIP2, VND1, VP2, VPS15,
VPS20.1, VPS22, VPS24.1, VPS34, VPS35B, VPS37-1, VPS9B, VSP1, VTE5, VTI13, WAG1, WAG2, WAKL10, WAKL2, WAV2, WAVE2, WES1, WIH1, WIH2, WIP1, WIP4, WIP5, WIT2, WLIM2b, WNK10,
WNK2, WNK3, WOX1, WOX10, WOX2, WOX7, WPP1, WRKY12, WRKY18, WRKY19, WRKY21, WRKY22, WRKY24, WRKY31, WRKY39, WRKY4, WRKY41, WRKY42, WRKY43, WRKY48, WRKY55, WRKY58, WRKY62, WRKY67, WRKY71,
WRKY72, WRKY75, WRNEXO, XBCP3, XCT, XDH1, XGD1, XI-I, XIB, XIH, XPL1, XPO1B, XRN3, XSP1, XT1, XTH14, XTH16, XTH19, XTH25, XTH31, XTH7, XXT5, XYL4, Y14, YAK1,
YLS2, YLS5, YSL2, YSL3, YSL4, YUC1, YUC10, YUC11, YUC4, YUC8, YUC9, ZAC, ZAT, ZAT7, ZFHD1, ZFN2, ZFP11, ZFP8, ZIF1, ZIP10, ZIP11, ZIP2, ZIP4, ZIP5, ZIP6,
ZIP7, ZPR1, ZW18, ZW2, ZW9

Regulon: SPL5 binding targets
Family: SBP
Product: squamosa promoter binding protein-like 5
GEO sample: GSM1925636
